# BHLHE23 (basic helix-loop-helix family member e23)

Organism: Homo sapiens
Source: ChEA3 tissue library, endocrine glands
Content: genes co-expressed with the factor in samples of this tissue

Co-expressed genes (300):
RP11-404J24.1, CTC-281M20.3, RP11-497J7.2, MTND6P33, RP3-389A20.2, LUZP4P1, RPS17P11, GPR119, FABP9, ZNF123P, PRKACG, RP11-445P17.6, RP11-803A13.1, RP11-356O22.4, RP11-1109M24.15, GS1-388B5.4, RP11-155G15.3, GXYLT1P1, OR51A5P, RP11-380I10.3, RP11-111A24.2, IGHV3OR16-11, VN1R6P, ACTR3BP1, OR4A4P,
RAB11AP2, FTHL18P, LCE3A, CTD-2062O1.1, RP11-1003J3.1, GLYCAM1, COX6CP11, CTC-320C6.1, OR4D11, GSG1L2, MTCYBP5, RPSAP71, OR4A9P, RP11-753E22.3, RP11-200A13.3, RPSAP34, RP11-344G13.2, RP11-216M21.9, RP11-15D14.1, SLC25A6P6, DEFB121, OR51V1, CTD-3074O7.7, LCE2D, KRTAP9-2,
DUSP21, CLPTM1LP1, UGT2A3P7, RP5-1068H6.1, OR2T1, DUX4L25, GS1-54N10.1, NDUFA5P7, OR7A18P, OR9G1, RP13-644M16.2, UBQLN1P1, RP13-177J6.4, RP3-358H7.1, RP11-583F24.6, OR8A3P, AP000648.3, ARAFP3, IGLVV-66, RP11-384D10.1, CRPP1, RP11-767C4.1, IGKV3OR2-5, FRG2MP, OR4E1,
RP11-321E2.11, AL031601.5, APOOP2, GRAMD4P5, OR51N1P, OR1A2, ST6GALNAC2P1, RPL9P15, BOD1P2, MRPL20P1, OR5W2, RP11-1137G4.5, RP11-322A17.3, AC011753.6, MTND4LP20, AC127383.1, AC106901.1, RP11-506B6.5, RP11-684B20.1, RP11-351E7.2, RP11-72M10.5, CTD-2197M16.1, AE000660.21, ATP6V0E1P4, SAPCD2P2,
MARK2P11, GAPDHP53, CDCA4P3, MESTP2, AP003385.2, OC90, OR3B1P, RPL5P21, NPAP1P7, RP11-109P14.2, RP11-163O19.10, U82671.8, AGGF1P4, RP11-323C15.1, AC037482.2, RP11-361A21.3, RP11-378N18.1, KRTAP4-2, RP11-643A5.1, OR5AP1P, RP11-345I18.6, DUX4L20, DUX4L22, DUX4L23, DUX4L24,
RP11-468N14.10, SERPINB8P1, AC012075.1, RP3-474G15.1, OR6C75, UBE2V1P6, CTD-2613O8.1, IL38, IFNA2, EXTL2P1, RP11-399L7.3, CKBP1, RAB28P3, KRTAP10-12, RPL30P10, RPS15AP32, NUP210P1, OR5AL1, PRDX4P1, RPL36P20, OR52A1, SIGLEC30P, DUX4L13, RP11-517B11.6, OR5M8,
MTND6P13, OR10U1P, BNIP3P31, MTCYBP15, RP11-157E21.3, TRMT112P5, RPL12P3, AC092646.1, PFN3, RP11-305A4.5, RP11-340M11.1, OR9I2P, KRTAP4-6, RP11-480D4.5, RP11-384C12.1, RP1-31B8.1, OR6C68, OR2AS1P, OR6K6, OR4Q3, OR4X2, RP11-151H2.1, UBE2V1P11, RP11-659G9.1, RP11-111A24.1,
RP11-38O14.6, RP11-432M8.17, SLC35G4, RP11-440L16.1, KRTAP9-9, RP11-843B15.3, Z84721.4, MRM3P1, RP11-174C7.3, RP11-598O8.1, RP1-43O17.2, RP11-474C8.3, GS1-388B5.5, CCNJP1, HMGN1P26, OR4C5, OR9S24P, CYCSP8, RPL17P35, VN1R53P, AC004062.2, OR11H2, RP11-554D14.1, OR4K17, OR10Q1,
OR10G7, RP11-328P23.2, RP1-144C9.2, RP11-56P9.6, RP11-62C3.10, PHB1P14, RP11-457D20.1, RP11-702F3.2, MRGPRX1, XXBAC-BPG299F13.16, RP11-69M1.1, RPS20P25, OR6N1, HLFP1, DEFA10P, CYP4F10P, RP11-56P9.11, AC018880.1, DEFB115, OR51S1, OR5D15P, RP11-1058G23.1, OR7A15P, RP4-724P12.1, ASB17,
OR52J1P, PRAC2, KRTAP9-1, SLC16A14P1, AC073135.2, HMGB3P12, RP11-846F4.14, RP11-448N11.3, LYZL4, RP13-177J6.3, VN1R31P, RP11-702C7.2, OR5AC1, STMN1P2, RFC5P1, OR4K4P, RP1-229K20.9, RP11-328P23.3, RP11-432M8.1, ABCB10P1, RP11-25D10.1, RP5-937E21.1, RP11-169L17.5, RP11-400G3.3, HCFC2P1,
MTND4LP10, RP11-589F4.2, TBC1D3P7, RP11-813N20.2, DUX4L10, DUX4L11, DUX4L14, DUX4L15, RP11-440D17.1, OR5BL1P, RP11-683L23.6, NDUFA5P8, FUNDC2P3, RP1-169P22.2, RP6-166C19.14, MRGPRG, RP11-362I1.2, RP11-2L13.1, MRGPRX4, OR52A5, RP11-925D8.3, RP11-62L10.1, RP11-48L13.1, RP11-383G10.1, VN1R90P,
AC152010.1, RP13-77O11.8, SSX15P, OR4G1P, RP3-347M6.3, ABHD17AP8, OR1M1, RPSAP37, RP11-227H4.1, RP4-639J15.2, BMI1P1, OR5M9, RP11-298E10.1, RP5-1068B5.1, TRIM60P5Y, MTND4LP22, RP11-481A20.8, LL0YNC03-29C1.1, CTD-2057J6.1, AC016696.1, OR4G3P, BSPH1, RP11-561C5.7, FARSBP1, ABC9-43961700F1.1
